# PC(20:1(11Z)/20:0)

Organism: Homo sapiens
Source: Harmonizome dataset HMDB Metabolites of Enzymes
Set type: metabolite
Association: protein-metabolite associations by manual literature curation
Measurement: association by literature curation

Genes (77):
ABCB4, APOA5, ARFGAP1, ATP10A, ATP10B, ATP10D, ATP11A, ATP11B, ATP11C, ATP8A1, ATP8A2, ATP8B1, ATP8B2, ATP8B3, ATP8B4, ATP9A, BDH1, CEPT1, CHKA, CHPT1, CLC, LCAT, LPCAT1, LPCAT2, LPCAT3,
LRAT, LYPLA1, LYPLA2, MOGAT2, PCTP, PCYT1A, PCYT1B, PEBP1, PEBP4, PEMT, PITPNA, PITPNB, PITPNM1, PITPNM2, PITPNM3, PLA2G10, PLA2G12A, PLA2G12B, PLA2G15, PLA2G1B, PLA2G2A, PLA2G2C, PLA2G2D, PLA2G2E, PLA2G2F,
PLA2G3, PLA2G4A, PLA2G4B, PLA2G4C, PLA2G4D, PLA2G4E, PLA2G4F, PLA2G5, PLA2G6, PLB1, PLCD3, PLD1, PLD2, PLD3, PLD4, PLD6, PLSCR1, PLSCR2, PLSCR3, PLSCR4, PLSCR5, PLTP, PNPLA6, PTDSS1, SCGB1A1,
SGMS1, SGMS2

Link: http://www.hmdb.ca/metabolites/HMDB08307
